Organism: Bos taurus
Source: Gene Ontology annotations
Aspect: biological process
Evidence codes: IEA electronic annotation

Genes annotated directly (1):
- THBS1 (thrombospondin 1): involved in, IEA

GO term: negative regulation of nitric oxide-cGMP mediated signal transduction
Any process that decreases the rate, frequency or extent of nitric oxide-cGMP mediated signal transduction.
Identifier: GO:0141151
Parent terms: is a regulation of nitric oxide-cGMP mediated signal transduction; is a negative regulation of intracellular signal transduction
Regulates: negatively regulates nitric oxide-cGMP-mediated signaling
